microRNA set: Highly expressed in Mesangioblast derived
Species: Homo sapiens
Database: miEAA, Cellular miRNAome Highly expressed mature

microRNAs (14):
- hsa-miR-10a-5p
- hsa-miR-125a-5p
- hsa-miR-125b-5p
- hsa-miR-127-3p
- hsa-miR-143-3p
- hsa-miR-199a-3p
- hsa-miR-21-5p
- hsa-miR-22-3p
- hsa-miR-222-3p
- hsa-miR-26a-5p
- hsa-miR-27a-3p
- hsa-miR-29a-3p
- hsa-miR-92a-3p
- hsa-miR-99b-5p
